ether hydrolase activity
Caenorhabditis elegans, Gene Ontology annotations

Catalysis of the hydrolysis of an ether bond, -O-.

Identifier: GO:0016803
Parent terms: is a hydrolase activity, acting on ether bonds
Child terms with annotated genes: epoxide hydrolase activity (6); alkenylglycerophosphocholine hydrolase activity (1)
Aspect: molecular function
Evidence codes: IEA electronic annotation

Genes annotated directly (2):
- C45B11.6 (Epoxide hydrolase): enables, IEA
- W01A11.1 (Epoxide hydrolase;Microsomal epoxide hydrolase): enables, IEA

Further genes annotated to more specific terms (5):
- ltah-1.2 (Peptidase M1 leukotriene A4 hydrolase/aminopeptidase C-terminal domain-containing protein)
- ceeh-2 (Epoxide hydrolase 2)
- M176.4 (lysoplasmalogenase)
- ceeh-1 (Epoxide hydrolase 1)
- ltah-1.1 (Aminopeptidase ltah-1.1)
